# REACTOME_ADAPTIVE_IMMUNE_SYSTEM

Organism: Mus musculus
Source: MSigDB 2026.2.Mm, Reactome pathways

Adaptive Immune System

Members (885):
Actr10, Actr1a, Actr1b, Adrm1, Aicda, Akt1, Akt2, Akt3, Anapc1, Anapc10, Anapc11, Anapc13, Anapc2, Anapc4, Anapc5, Anapc7, Ap1b1, Ap1g1, Ap1m1, Ap1m2, Ap1s1, Ap1s2, Ap1s3, Ap2a1, Ap2a2,
Ap2b1, Ap2m1, Ap2s1, Apex2, Arel1, Arf1, Arih2, Asb1, Asb10, Asb11, Asb12, Asb13, Asb14, Asb16, Asb17, Asb18, Asb4, Asb5, Asb6, Asb7, Asb8, Asb9, Atg7, B2m, B3gnt3,
Bcap31, Bcl10, Blmh, Blnk, Btbd1, Btbd6, Btk, Btn1a1, Btn2a2, Btnl2, Btnl9, C3, Calm1, Calm2, Calm3, Calr, Canx, Card11, Cblb, Cbll1, Ccnd1, Ccnf, Cd101, Cd160, Cd19,
Cd1d1, Cd200, Cd200r2, Cd207, Cd209a, Cd22, Cd226, Cd247, Cd274, Cd28, Cd300e, Cd300lb, Cd300ld, Cd300ld2, Cd300ld3, Cd300ld4, Cd300ld5, Cd300lf, Cd300lg, Cd34, Cd36, Cd3d, Cd3e, Cd3g, Cd4,
Cd40, Cd40lg, Cd74, Cd79a, Cd79b, Cd80, Cd81, Cd86, Cd8a, Cd8b1, Cd96, Cdc16, Cdc20, Cdc23, Cdc26, Cdc27, Cdc34, Cdc42, Cdk4, Cenpe, Chuk, Clec2e, Clec4g, Clta, Cltc,
Col17a1, Cops5, Crtam, Csk, Csnk2a1, Csnk2a2, Csnk2b, Ctla4, Ctnnbl1, Ctsa, Ctsb, Ctsc, Ctsd, Ctse, Ctsf, Ctsh, Ctsk, Ctsl, Ctso, Ctss, Cul1, Cul2, Cul3, Cul7, Cxadr,
Cyba, Cybb, Dad1, Dapp1, Dcaf1, Dctn1, Dctn2, Dctn3, Dctn4, Dctn5, Dctn6, Ddost, Derl1, Derl2, Derl3, Det1, Dnm1, Dnm2, Dnm3, Dtx3l, Dync1h1, Dync1i1, Dync1i2, Dync1li1, Dync1li2,
Dynll1, Dynll2, Dzip3, Eed, Elob, Eloc, Erap1, Erlec1, Erlin1, Erlin2, Exo1, Ezh2, Fbxl12, Fbxl13, Fbxl14, Fbxl15, Fbxl16, Fbxl19, Fbxl20, Fbxl21, Fbxl3, Fbxl4, Fbxl5, Fbxl7, Fbxl8,
Fbxo10, Fbxo11, Fbxo15, Fbxo17, Fbxo2, Fbxo21, Fbxo22, Fbxo27, Fbxo30, Fbxo31, Fbxo32, Fbxo4, Fbxo40, Fbxo41, Fbxo44, Fbxo6, Fbxo7, Fbxo9, Fbxw10, Fbxw11, Fbxw17, Fbxw2, Fbxw4, Fbxw5, Fbxw7,
Fbxw8, Fbxw9, Fcgr1, Fkbp1a, Fyb1, Fyn, Fzr1, Gan, Glmn, Grap2, Grb2, Gsk3b, H2-DMa, H2-DMb1, H2-Ea, H2-Eb1, H2-Eb2, H2-M1, H2-M10.1, H2-M10.2, H2-M10.3, H2-M10.4, H2-M10.5, H2-M10.6, H2-M11,
H2-M2, H2-M3, H2-M5, H2-M9, H2-Oa, H2-Ob, H2-Q10, H2-Q7, H2-T22, H2ab1, H2ab2, H2ab3, H2ac1, H2ac10, H2ac11, H2ac12, H2ac13, H2ac15, H2ac18, H2ac19, H2ac20, H2ac22, H2ac23, H2ac24, H2ac4,
H2ac6, H2ac7, H2ac8, H2aj, H2ax, H2az2, H2bc1, H2bc11, H2bc12, H2bc13, H2bc15, H2bc18, H2bc21, H2bc22, H2bc23, H2bc24, H2bc26, H2bc27, H2bc3, H2bc4, H2bc6, H2bc7, H2bc8, H2bc9, H3c1,
H3c10, H3c11, H3c13, H3c14, H3c15, H3c2, H3c3, H3c4, H3c6, H3c7, H3c8, H3f3a, H3f3b, H4c1, H4c11, H4c12, H4c14, H4c16, H4c17, H4c18, H4c2, H4c3, H4c4, H4c6, H4c8,
H4c9, Hace1, Hcst, Hectd2, Hectd3, Hecw2, Herc1, Herc2, Herc3, Herc4, Herc6, Hras, Hspa5, Huwe1, Icam1, Icam2, Icam4, Icam5, Icos, Icosl, Ifi30, Ifitm1, Ifitm2, Ifitm3, Ifitm6,
Ifitm7, Ighv1-11, Ighv1-12, Ighv1-15, Ighv1-16, Ighv1-18, Ighv1-19, Ighv1-20, Ighv1-22, Ighv1-23, Ighv1-24, Ighv1-26, Ighv1-31, Ighv1-34, Ighv1-36, Ighv1-37, Ighv1-39, Ighv1-4, Ighv1-42, Ighv1-43, Ighv1-47, Ighv1-49, Ighv1-5, Ighv1-50, Ighv1-52,
Ighv1-53, Ighv1-54, Ighv1-55, Ighv1-56, Ighv1-58, Ighv1-59, Ighv1-61, Ighv1-62-2, Ighv1-62-3, Ighv1-63, Ighv1-64, Ighv1-66, Ighv1-67, Ighv1-69, Ighv1-7, Ighv1-71, Ighv1-72, Ighv1-74, Ighv1-75, Ighv1-76, Ighv1-77, Ighv1-78, Ighv1-80, Ighv1-81, Ighv1-82,
Ighv1-84, Ighv1-85, Ighv1-9, Ighv11-1, Ighv11-2, Ighv12-3, Ighv14-1, Ighv14-2, Ighv14-3, Ighv14-4, Ighv15-2, Ighv3-1, Ighv3-3, Ighv3-4, Ighv3-5, Ighv3-6, Ighv3-8, Ighv4-1, Ighv5-12, Ighv5-12-4, Ighv5-16, Ighv5-2, Ighv5-4, Ighv5-6, Ighv5-9,
Ighv5-9-1, Ighv8-11, Ighv8-12, Ighv8-13, Ighv8-2, Ighv8-4, Ighv8-5, Ighv8-6, Ighv8-8, Ighv8-9, Igkv1-131, Igkv1-132, Igkv1-133, Igkv1-135, Igkv1-35, Igkv11-125, Igkv12-98, Igkv13-84, Igkv13-85, Igkv15-103, Igkv17-121, Igkv18-36, Igkv2-109, Igkv2-137, Igkv20-101-2,
Igkv8-21, Iglc1, Iglc2, Igll1, Ikbkb, Ikbkg, Inpp5d, Itch, Itga4, Itgal, Itgav, Itgb1, Itgb7, Itk, Itpr1, Itpr2, Itpr3, Jaml, Kbtbd13, Kbtbd7, Kbtbd8, Kctd6, Kctd7, Keap1, Kif11,
Kif15, Kif18a, Kif20a, Kif22, Kif23, Kif26a, Kif2a, Kif2b, Kif2c, Kif3a, Kif3b, Kif3c, Kif4, Kif5a, Kif5b, Kifap3, Kir3dl1, Klc1, Klc2, Klc3, Klc4, Klhl11, Klhl13, Klhl2, Klhl20,
Klhl21, Klhl22, Klhl25, Klhl3, Klhl41, Klhl42, Klhl5, Klhl9, Klrb1a, Klrk1, Kras, Lag3, Lair1, Lat, Lck, Lcp2, Lgmn, Lmo7, Lnpep, Lnx1, Lonrf1, Lrr1, Lrrc41, Lrsam1, Ltn1,
Lyn, Mad2l2, Madcam1, Magt1, Malt1, Map3k14, Map3k7, Map3k8, Mapkap1, Mcm3ap, Mex3c, Mgrn1, Mib2, Mkrn1, Mlh1, Mlst8, Mrc1, Mrc2, Msh2, Msh6, Mtor, Mylip, Ncf1, Ncf2, Ncf4,
Nck1, Nectin2, Nedd4, Nedd4l, Nek2, Nfatc2, Nfatc3, Nfkb1, Nfkbia, Nfkbib, Nfkbie, Npdc1, Npepps, Os9, Osbpl1a, Ost4, Ostc, Pag1, Pak1, Pak2, Pak3, Pcna, Pdcd1, Pdcd1lg2, Pdia3,
Pdpk1, Pianp, Pik3ap1, Pik3ca, Pik3cb, Pik3cd, Pik3cg, Pik3r1, Pik3r2, Pik3r3, Pik3r5, Pik3r6, Pilra, Pja1, Pja2, Plcg1, Plcg2, Pms2, Pold2, Polh, Ppl, Ppp2ca, Ppp2cb, Ppp2r1a, Ppp2r1b,
Ppp2r5a, Ppp2r5b, Ppp2r5c, Ppp2r5d, Ppp2r5e, Ppp3ca, Ppp3cb, Ppp3r1, Prkaa1, Prkaa2, Prkab1, Prkab2, Prkaca, Prkacb, Prkag1, Prkag2, Prkag3, Prkcb, Prkcq, Prkg1, Prkn, Prr5, Psma1, Psma2, Psma3,
Psma4, Psma5, Psma6, Psma7, Psmb1, Psmb10, Psmb2, Psmb3, Psmb4, Psmb5, Psmb6, Psmb7, Psmb8, Psmc1, Psmc2, Psmc3, Psmc4, Psmc5, Psmc6, Psmd1, Psmd11, Psmd12, Psmd13, Psmd14, Psmd2,
Psmd3, Psmd6, Psmd7, Psmd8, Psme1, Psme2, Psme2b, Pten, Ptpn11, Ptpn22, Ptpn6, Ptprc, Ptprj, Pvr, Rab7, Rac1, Racgap1, Raet1e, Raf1, Rap1a, Rap1b, Rap1gap, Rap1gap2, Rapgef3, Rapgef4,
Rasgrp1, Rasgrp2, Rasgrp3, Rbbp4, Rbbp6, Rbbp7, Rbck1, Rbx1, Rchy1, Rel, Rela, Rev1, Rev3l, Rfc1, Rfc2, Rfc3, Rfc4, Rfc5, Rictor, Rilp, Ripk2, Rlim, Rnf111, Rnf114, Rnf115,
Rnf123, Rnf126, Rnf130, Rnf138, Rnf14, Rnf144b, Rnf182, Rnf185, Rnf19a, Rnf19b, Rnf213, Rnf217, Rnf220, Rnf25, Rnf34, Rnf4, Rnf41, Rnf5, Rnf6, Rnf7, Rpn1, Rpn2, Rps27a, Sar1b, Sec13,
Sec23a, Sec24a, Sec24b, Sec24c, Sec24d, Sec31a, Sel1l, Sell, Sh3gl2, Sh3kbp1, Sh3rf1, Siah1a, Siah2, Siglec1, Siglece, Siglecf, Siglecg, Sipa1, Skp1, Skp2, Slamf6, Slamf7, Smurf1, Smurf2, Snap23,
Socs1, Socs3, Sos1, Spop, Spsb1, Spsb2, Spsb4, Sptbn2, Src, Stim1, Stt3a, Stt3b, Stub1, Suz12, Syk, Tab2, Tap1, Tap2, Tapbp, Them4, Thop1, Tmem258, Tnfrsf14, Tpp2, Traf6,
Traf7, Traip, Trat1, Trav16, Trav19, Trbc1, Trbc2, Trbv16, Trem1, Trem2, Treml1, Treml2, Treml4, Trib3, Trim11, Trim21, Trim32, Trim36, Trim37, Trim39, Trim41, Trim50, Trim69, Trim71, Trim9,
Trip12, Trpc1, Tuba1a, Tuba1b, Tuba1c, Tuba3a, Tuba3b, Tuba4a, Tuba8, Tubal3, Tubb1, Tubb2a, Tubb2b, Tubb3, Tubb4a, Tubb4b, Tubb6, Tusc3, Uba1, Uba3, Uba5, Uba52, Uba52rt, Uba6, Uba7,
Ubac1, Ubb, Ubc, Ube2a, Ube2b, Ube2c, Ube2d1, Ube2d2a, Ube2d3, Ube2e1, Ube2e2, Ube2e3, Ube2f, Ube2g1, Ube2g2, Ube2h, Ube2j1, Ube2j2, Ube2k, Ube2l3, Ube2l6, Ube2m, Ube2n, Ube2o, Ube2q1,
Ube2q2, Ube2r2, Ube2s, Ube2v1, Ube2v2, Ube2w, Ube2z, Ube3a, Ube3b, Ube3c, Ube3d, Ube4a, Ubox5, Ubr1, Ubr2, Ubr4, Ufl1, Ulbp1, Unkl, Vamp3, Vamp8, Vav1, Vcam1, Vcp, Vhl,
Wsb1, Wwp1, Xdh, Yes1, Ywhab, Ywhag, Ywhaz, Zap70, Znrf1, Znrf2

Exact source: R-MMU-1280218
